Organism: Rattus norvegicus
Source: Gene Ontology annotations
Aspect: biological process
Evidence codes: IBA biological aspect of ancestor; ISO sequence orthology

Genes annotated directly (1):
- Slc28a3 (solute carrier family 28 member 3): acts upstream of or within, ISO | involved in, IBA

Further genes annotated to more specific terms (5):
Slc29a3, Slc29a2, Slc29a1, Slc28a1, Slc28a2

GO term: pyrimidine nucleoside transport
The directed movement of a pyrimidine nucleoside, a pyrimidine base covalently bonded to a ribose or deoxyribose sugar, into, out of or within a cell, or between cells, by means of some agent such as a transporter or pore.
Identifier: GO:0015864
Parent terms: is a nucleoside transport
Child terms with annotated genes: cytidine transport (4); uridine transmembrane transport (6)
